AC010525.7
Homo sapiens, miEAA, NPInter precursor

microRNAs (3):
- hsa-mir-122
- hsa-mir-194-2
- hsa-mir-29c
